Organism: Homo sapiens
Source: ChEA3 tissue library, brain
Content: genes co-expressed with the factor in samples of this tissue

Co-expressed genes (300):
ARHGDIA, PPDPF, TRIM28, EEF2, NACC1, SEPTIN9, KHSRP, FSCN1, U2AF2, GNB2, PRKCSH, AKT1, EIF5A, PFN1, HMGA1, ACTN4, EIF4G1, SF3A2, MAZ, GNAI2, RAB1B, PTBP1, BAG6, SLC7A5, PKN1,
LMNB2, HNRNPUL1, PPAN-P2RY11, SCRIB, RAB5C, ZYX, APH1A, GANAB, SBNO2, FASN, SEC61A1, TSSK5P, PSMD3, LRRC59, GJD3, GIPC1, TMEM259, SCAF1, ZNF865, EIF3B, INTS1, AP3D1, BTBD2, DLST, LPCAT1,
HDGF, CTDNEP1, PPP1R14B, PRRC2A, SLC52A2, EFHD2, LASP1, MAPKAPK2, SZRD1, CDC37, CAPN1, HNRNPL, NIBAN2, CAPNS1, RAVER1, P4HB, ATXN2L, FBRS, ADRM1, CFL1, RAD23B, GNA11, LLGL1, RABL6, SLC4A2,
TOMM40, ATAD3A, DVL1, PKM, PIEZO1, BHLHA15, CIZ1, CIC, ZNF358, RPL28, H1-10, MAP2K2, FURIN, YBX1, SGTA, SF1, DCAF15, CNOT12, LMF2, TMEM250, AP1S1, SH3GL1, CAPN15, MAF1, UPF1,
EPN1, CENPB, CLUH, BCL9L, WDR1, RP11-573D15.1, SLC75A1, PLXNB2, STRN4, VCP, SDF4, SHC1, SURF4, FADS2, CTXN1, WIZ, AGRN, BSG, TMEM132A, CALR, RBM42, GALNT2, EHBP1L1, G6PD, ZBTB7B,
ERF, SLC25A39, CHTF8, PCNX3, TTYH3, MTA2, RPL8, MBOAT7, MYO1C, BCL2L1, VARS1, PPP6R1, UBE2D3P1, FLII, XAB2, MCL1, SENP3, RALY, LRRC4B, SLC38A10, PHC2, CNIH2, LAMP1, KLF16, SBF1,
RPS6KA4, EIF4H, MOGS, NUCB1, CDK16, MGAT4B, DAG1, YKT6, PXN, TAGLN2, ITPR3, TLN1, CERS2, TGFB1, ZDHHC8, IRAK1, FZR1, DRAP1, ABHD17A, CD81, FUS, HDLBP, MAP1S, RIC8A, FASTK,
ATXN7L3, LOC440461, CTSD, ATF4, CSNK1E, OAZ1, MAFK, CACNG7, TEKTIP1, S100A16, TICAM1, NFE2L1, EIF4A1, PLEC, TESK1, LZTS2, SND1, IRF2BP1, PRMT1, CSK, ARF1, ARFGAP1, CARM1, MLLT1, XXBAC-BPG246D15.9,
SRM, FLNA, FBXL19, GSK3A, GNB1, FKBP8, REXO1, SPPL2B, GRN, ISY1-RAB43, TKT, PTTG1IP, AP2A1, CAPZB, GRINA, RAB11B, ANKRD52, NECTIN1, TRAF7, ADAM15, COPE, RP11-216L13.21, B4GALT2, CCAR2, ZNF703,
SELENON, TRPC4AP, ZC3H7B, ANAPC2, NOP9, BOP1, CCND1, SORBS3, PDIA3, UBE2M, TPM4, LEMD2, FLNC, LONP1, PLXNA1, PGAP6, PRPF19, CLPTM1, KRT7, HNRNPK, LRP3, HCG4P7, TRIM8, OGFR, USF2,
ABHD16B, TAF15, DBN1, KDM5C, PPP1R12C, RAC3, SLC25A6, CDC34, SHISA5, GNAS, LAMA5, KLHL17, ACTN1, BCAR1, TRNP1, NKX2-8, NELFB, EPS8L2, PTMS, GRAMD1A, ATN1, USP5, MSN, SCYL1, ISOC2,
CTB-50L17.10, BLTP2, TNFRSF12A, CCDC85B, GPAA1, FKBP10, PTPA, CSNK1D, ATP6V0C, DYRK1B, GPC1, SREBF2, FBXW5, MYH9, IGFBP2, TNRC18, GRK2, REPIN1, HCFC1, TUBB4B, GPX1, CAPRIN1, CHMP1A, LAMB3, NCOR2

Transcription factor: ZNF787 (zinc finger protein 787)
